# axon terminus (GO:0043679)

Organism: Rattus norvegicus
Source: miEAA, GO Annotations indirect mature

microRNAs (8):
rno-miR-1-3p, rno-miR-190a-5p, rno-miR-23a-3p, rno-miR-27b-3p, rno-miR-34a-5p, rno-miR-450a-5p, rno-miR-500-3p, rno-miR-93-5p
